# myeloid leukocyte differentiation

Organism: Homo sapiens
Source: Harmonizome dataset GO Biological Process Annotations 2023
Set type: biological process
Association: gene-biological process associations from curated gene annotations
Measurement: association by literature curation

The process in which a relatively unspecialized myeloid precursor cell acquires the specialized features of any cell of the myeloid leukocyte lineage. (Gene Ontology, GO_0002573)

Genes (72):
- BATF (basic leucine zipper ATF-like transcription factor)
- BATF2 (basic leucine zipper ATF-like transcription factor 2)
- BATF3 (basic leucine zipper ATF-like transcription factor 3)
- BMP2 (bone morphogenetic protein 2)
- BMP4 (bone morphogenetic protein 4)
- CAMK4 (calcium/calmodulin dependent protein kinase IV)
- CASP10 (caspase 10)
- CASP8 (caspase 8)
- CBFA2T3 (CBFA2/RUNX1 partner transcriptional co-repressor 3)
- CCL19 (C-C motif chemokine ligand 19)
- CCR7 (C-C motif chemokine receptor 7)
- CD4 (CD4 molecule)
- CDC42 (cell division cycle 42)
- CEBPA (CCAAT enhancer binding protein alpha)
- CEBPE (CCAAT enhancer binding protein epsilon)
- CLPB (ClpB family mitochondrial disaggregase)
- CSF1 (colony stimulating factor 1)
- CSF1R (colony stimulating factor 1 receptor)
- CSF2 (colony stimulating factor 2)
- CSF3 (colony stimulating factor 3)
- DCSTAMP (dendrocyte expressed seven transmembrane protein)
- DHRS2 (dehydrogenase/reductase 2)
- EFNA2 (ephrin A2)
- EPHA2 (EPH receptor A2)
- F2RL1 (F2R like trypsin receptor 1)
- FARP2 (FERM, ARH/RhoGEF and pleckstrin domain protein 2)
- FOXP1 (forkhead box P1)
- GAB2 (GRB2 associated binding protein 2)
- GATA3 (GATA binding protein 3)
- GLO1 (glyoxalase I)
- GPR183 (G protein-coupled receptor 183)
- HLA-DRB1 (major histocompatibility complex, class II, DR beta 1)
- IFI16 (interferon gamma inducible protein 16)
- IFNG (interferon gamma)
- IGSF23 (immunoglobulin superfamily member 23)
- IL15 (interleukin 15)
- IL31RA (interleukin 31 receptor A)
- IL33 (interleukin 33)
- IL33R (interleukin 33 receptor)
- IL4 (interleukin 4)
- KIT (KIT proto-oncogene, receptor tyrosine kinase)
- LGALS9 (galectin 9)
- LIF (LIF interleukin 6 family cytokine)
- MAPK14 (mitogen-activated protein kinase 14)
- MMP9 (matrix metallopeptidase 9)
- MT1G (metallothionein 1G)
- MYH9 (myosin heavy chain 9)
- OSCAR (osteoclast associated Ig-like receptor)
- OSTM1 (osteoclastogenesis associated transmembrane protein 1)
- PARP1 (poly(ADP-ribose) polymerase 1)
- PDE1B (phosphodiesterase 1B)
- PIK3CD (phosphatidylinositol-4,5-bisphosphate 3-kinase catalytic subunit delta)
- PIR (pirin)
- PPARG (peroxisome proliferator activated receptor gamma)
- PRTN3 (proteinase 3)
- RUNX1 (RUNX family transcription factor 1)
- SBNO2 (strawberry notch homolog 2)
- SIRT1 (sirtuin 1)
- SLC4A2 (solute carrier family 4 member 2)
- SNX10 (sorting nexin 10)
- SOCS1 (suppressor of cytokine signaling 1)
- SPI1 (Spi-1 proto-oncogene)
- SRP54 (signal recognition particle 54)
- TGFBR2 (transforming growth factor beta receptor 2)
- THOC5 (THO complex subunit 5)
- TNFRSF11A (TNF receptor superfamily member 11a)
- TNFSF11 (TNF superfamily member 11)
- TREM2 (triggering receptor expressed on myeloid cells 2)
- TYROBP (transmembrane immune signaling adaptor TYROBP)
- UBD (ubiquitin like modifier D)
- UCP2 (uncoupling protein 2)
- VEGFA (vascular endothelial growth factor A)

Link: http://amigo.geneontology.org/amigo/term/GO_0002573
